Organism: Drosophila melanogaster
Source: Alliance of Genome Resources disease annotations
Evidence codes: IEA electronic annotation

Associated genes (2):
- Muc12Ea (Mucin 12Ea): implicated via orthology, IEA based on MUC1 (Hsa)
- Muc11A (Mucin 11A): implicated via orthology, IEA based on MUC1 (Hsa)

Disease: autosomal dominant tubulointerstitial kidney disease 2
An autosomal dominant tubulointerstitial kidney disease characterized by adult onset of impaired renal function and salt wasting resulting in chronic renal insufficiency and end-stage renal failure by the sixth decade that has material basis in eterozygous mutation in the MUC1 gene on chromosome 1q22.
Identifier: DOID:0061118
Synonyms: ADMCKD1; ADTKD2; AUTOSOMAL DOMINANT MEDULLARY CYSTIC KIDNEY DISEASE WITH OR WITHOUT HYPERURICEMIA; MCKD1; medullary cystic kidney disease 1; medullary cystic kidney disease, autosomal dominant
Parent terms: is a autosomal dominant tubulointerstitial kidney disease
